Gene set: lytic vacuole organization
Species: Homo sapiens
Database: Harmonizome dataset GO Biological Process Annotations 2025
Description: A process that is carried out at the cellular level which results in the assembly, arrangement of constituent parts, or disassembly of a lytic vacuole. (Gene Ontology, GO_0080171)
Link: http://amigo.geneontology.org/amigo/term/GO:0080171
Set type: biological process
Association: gene-biological process associations from curated gene annotations
Measurement: association by literature curation

Genes (37):
- ABCA1 (ATP binding cassette subfamily A member 1)
- ACD (ACD shelterin complex subunit and telomerase recruitment factor)
- ACP2 (acid phosphatase 2, lysosomal)
- AKTIP (AKT interacting protein)
- ANKRD44 (ankyrin repeat domain 44)
- CLN3 (CLN3 lysosomal/endosomal transmembrane protein, battenin)
- CLN5 (CLN5 lysosomal BMP synthase)
- CLN6 (CLN6 transmembrane ER protein)
- CLVS1 (clavesin 1)
- CLVS2 (clavesin 2)
- FHIP1B (FHF complex subunit HOOK interacting protein 1B)
- GAA (alpha glucosidase)
- GBA1 (glucosylceramidase beta 1)
- GNPTAB (N-acetylglucosamine-1-phosphate transferase subunits alpha and beta)
- GRN (granulin precursor)
- HOOK1 (hook microtubule tethering protein 1)
- HOOK2 (hook microtubule tethering protein 2)
- HOOK3 (hook microtubule tethering protein 3)
- HPS1 (HPS1 biogenesis of lysosomal organelles complex 3 subunit 1)
- HPS4 (HPS4 biogenesis of lysosomal organelles complex 3 subunit 2)
- LAMTOR1 (late endosomal/lysosomal adaptor, MAPK and MTOR activator 1)
- LRRK2 (leucine rich repeat kinase 2)
- LYSET (lysosomal enzyme trafficking factor)
- MBTPS1 (membrane bound transcription factor peptidase, site 1)
- MFSD8 (major facilitator superfamily domain containing 8)
- MYO7A (myosin VIIA)
- NAGPA (N-acetylglucosamine-1-phosphodiester alpha-N-acetylglucosaminidase)
- PI4KB (phosphatidylinositol 4-kinase beta)
- SNAPIN (SNAP associated protein)
- SPG11 (SPG11 vesicle trafficking associated, spatacsin)
- TFE3 (transcription factor binding to IGHM enhancer 3)
- TFEB (transcription factor EB)
- TMEM106B (transmembrane protein 106B)
- TPCN2 (two pore segment channel 2)
- VPS18 (VPS18 core subunit of CORVET and HOPS complexes)
- ZFYVE26 (zinc finger FYVE-type containing 26)
- ZKSCAN3 (zinc finger with KRAB and SCAN domains 3)
